Cerebral Hemorrhage
Homo sapiens, DisGeNET, curated associations

UMLS: C2937358
Class: Pathologic Function

Associated genes (28):
- CASP3 (caspase 3): score 0.50; CTD; 1 papers
- CASP8 (caspase 8): score 0.50; CTD; 1 papers
- FLT1 (fms related receptor tyrosine kinase 1): score 0.50; CTD; 1 papers
- PLAT (plasminogen activator, tissue type): score 0.50; CTD; 20 papers
- COL4A1 (collagen type IV alpha 1 chain): score 0.40; CTD; 0 papers
- ACE (angiotensin I converting enzyme): score 0.31; CTD; 1 papers
- F7 (coagulation factor VII): score 0.31; CTD; 2 papers
- S100B (S100 calcium binding protein B): score 0.31; CTD; 1 papers
- SERPINC1 (serpin family C member 1): score 0.30; CTD; 1 papers
- BAX (BCL2 associated X, apoptosis regulator): score 0.30; CTD; 1 papers
- BCL2 (BCL2 apoptosis regulator): score 0.30; CTD; 1 papers
- BCL2L1 (BCL2 like 1): score 0.30; CTD; 1 papers
- CNTF (ciliary neurotrophic factor): score 0.30; CTD; 1 papers
- COL4A2 (collagen type IV alpha 2 chain): score 0.30; CTD; 0 papers
- HMOX1 (heme oxygenase 1): score 0.30; CTD; 1 papers
- HMOX2 (heme oxygenase 2): score 0.30; CTD; 1 papers
- ITGA2B (integrin subunit alpha 2b): score 0.30; CTD; 1 papers
- ITGAV (integrin subunit alpha V): score 0.30; CTD; 1 papers
- ITGB3 (integrin subunit beta 3): score 0.30; CTD; 1 papers
- KDR (kinase insert domain receptor): score 0.30; CTD; 1 papers
- MMP2 (matrix metallopeptidase 2): score 0.30; CTD; 1 papers
- MMP3 (matrix metallopeptidase 3): score 0.30; CTD; 1 papers
- MMP9 (matrix metallopeptidase 9): score 0.30; CTD; 5 papers
- NPPB (natriuretic peptide B): score 0.30; CTD; 1 papers
- PLAU (plasminogen activator, urokinase): score 0.30; CTD; 5 papers
- POMC (proopiomelanocortin): score 0.30; CTD; 1 papers
- SPP1 (secreted phosphoprotein 1): score 0.30; CTD; 1 papers
- VEGFA (vascular endothelial growth factor A): score 0.30; CTD; 1 papers
